L-serine:pyruvate transaminase activity
Macaca mulatta, Gene Ontology annotations

Catalysis of the reaction: L-serine + pyruvate = 3-hydroxypyruvate + L-alanine.

Identifier: GO:0004760
Synonyms: L-serine-pyruvate transaminase activity; serine-pyruvate aminotransferase activity
Parent terms: is a L-alanine:oxo-acid transaminase activity
Aspect: molecular function
Evidence codes: IBA biological aspect of ancestor; IEA electronic annotation

Genes annotated directly (1):
- AGXT (alanine--glyoxylate aminotransferase): enables, IBA; IEA
